adenosylmethionine decarboxylase activity (GO:0004014)
Homo sapiens, miEAA, GO Annotations indirect mature

microRNAs (128):
- hsa-miR-526a-5p
- hsa-miR-3128
- hsa-miR-4738-3p
- hsa-miR-16-1-3p
- hsa-miR-4441
- hsa-miR-518e-5p
- hsa-miR-4495
- hsa-miR-4764-5p
- hsa-miR-5588-5p
- hsa-miR-6807-5p
- hsa-miR-29b-2-5p
- hsa-miR-574-5p
- hsa-miR-9500
- hsa-miR-542-3p
- hsa-miR-6840-3p
- hsa-miR-150-5p
- hsa-miR-92a-3p
- hsa-miR-519b-5p
- hsa-miR-7160-5p
- hsa-miR-508-5p
- hsa-miR-499b-5p
- hsa-let-7a-5p
- hsa-miR-4494
- hsa-miR-5680
- hsa-miR-186-3p
- hsa-miR-223-5p
- hsa-miR-25-3p
- hsa-miR-1277-5p
- hsa-miR-32-5p
- hsa-miR-4325
- hsa-miR-3929
- hsa-miR-3143
- hsa-miR-4478
- hsa-miR-6736-5p
- hsa-miR-4500
- hsa-miR-519c-5p
- hsa-miR-4270
- hsa-miR-4458
- hsa-miR-98-5p
- hsa-miR-885-3p
- hsa-miR-7703
- hsa-miR-4777-5p
- hsa-miR-132-3p
- hsa-miR-8085
- hsa-miR-1243
- hsa-miR-4282
- hsa-miR-655-5p
- hsa-miR-582-5p
- hsa-let-7i-5p
- hsa-miR-4720-5p
- hsa-miR-4537
- hsa-miR-520c-5p
- hsa-miR-518d-5p
- hsa-miR-6499-3p
- hsa-miR-1262
- hsa-miR-6851-5p
- hsa-miR-6731-5p
- hsa-miR-6089
- hsa-miR-665
- hsa-miR-518f-5p
- hsa-miR-6818-3p
- hsa-miR-766-3p
- hsa-let-7f-5p
- hsa-miR-3190-5p
- hsa-miR-551b-5p
- hsa-miR-6754-5p
- hsa-miR-582-3p
- hsa-miR-92b-3p
- hsa-miR-3927-3p
- hsa-miR-367-3p
- hsa-miR-4799-3p
- hsa-miR-661
- hsa-miR-122-3p
- hsa-miR-6873-5p
- hsa-miR-548ao-5p
- hsa-miR-523-5p
- hsa-miR-4796-3p
- hsa-miR-762
- hsa-miR-543
- hsa-miR-6760-5p
- hsa-miR-212-3p
- hsa-miR-6776-5p
- hsa-let-7d-5p
- hsa-let-7b-5p
- hsa-miR-6516-5p
- hsa-miR-4451
- hsa-miR-363-3p
- hsa-miR-7113-5p
- hsa-miR-576-3p
- hsa-miR-1910-5p
- hsa-miR-5585-5p
- hsa-let-7e-5p
- hsa-miR-5186
- hsa-miR-519a-5p
- hsa-miR-7847-3p
- hsa-miR-4733-3p
- hsa-miR-101-3p
- hsa-miR-17-5p
- hsa-miR-6867-5p
- hsa-miR-6868-5p
- hsa-miR-5011-5p
- hsa-miR-6895-3p
- hsa-let-7c-5p
- hsa-miR-520g-5p
- hsa-miR-6753-5p
- hsa-miR-4773
- hsa-miR-6849-3p
- hsa-miR-190a-3p
- hsa-miR-548ax
- hsa-miR-5008-5p
- hsa-miR-8067
- hsa-miR-633
- hsa-miR-593-3p
- hsa-let-7g-5p
- hsa-miR-6742-3p
- hsa-miR-186-5p
- hsa-miR-4649-3p
- hsa-miR-3689d
- hsa-miR-6512-3p
- hsa-miR-4684-5p
- hsa-miR-6831-5p
- hsa-miR-455-3p
- hsa-miR-8055
- hsa-miR-522-5p
- hsa-miR-6508-5p
- hsa-miR-4701-3p
- hsa-miR-6720-5p
- hsa-miR-324-3p
